Compound: MC 1742
Species: Homo sapiens
Database: Probes & Drugs

Targets (7):
- HDAC1 (histone deacetylase 1): biochemical pActivity 7.0
- HDAC10 (histone deacetylase 10): biochemical pActivity 7.4
- HDAC11 (histone deacetylase 11): biochemical pActivity 7.0
- HDAC2 (histone deacetylase 2): biochemical pActivity 6.96
- HDAC3 (histone deacetylase 3): biochemical pActivity 7.7
- HDAC6 (histone deacetylase 6): biochemical pActivity 8.15
- HDAC8 (histone deacetylase 8): biochemical pActivity 6.21
